# positive regulation of vesicle fusion

Organism: Canis lupus familiaris
Source: Gene Ontology annotations
Aspect: biological process
Evidence codes: IBA biological aspect of ancestor; IEA electronic annotation

Any process that activates or increases the frequency, rate or extent of vesicle fusion.

Genes annotated directly (3):
- ANXA1 (annexin A1): involved in, IEA
- C2CD5 (C2 calcium dependent domain containing 5): involved in, IBA; IEA
- SYT3 (synaptotagmin 3): involved in, IBA

Further genes annotated to more specific terms (11):
SYT13, ZNRF2, SNCA, SYT8, A0A8I3NAH0, SYT4, SYT11, RPH3A, DOC2B, SYT2, ZNRF1

Identifier: GO:0031340
Synonyms: up regulation of vesicle fusion; up-regulation of vesicle fusion; upregulation of vesicle fusion
Parent terms: is a positive regulation of organelle organization; is a regulation of vesicle fusion; is a positive regulation of transport
Regulates: positively regulates vesicle fusion
Child terms with annotated genes: positive regulation of synaptic vesicle fusion to presynaptic active zone membrane (8); positive regulation of SNARE complex assembly (1); positive regulation of autophagosome-lysosome fusion (2)
